# AC006465.3

Organism: Homo sapiens
Source: miEAA, NPInter precursor

microRNAs (15):
hsa-mir-107, hsa-mir-122, hsa-mir-148a, hsa-mir-181c, hsa-mir-181d, hsa-mir-194-2, hsa-mir-206, hsa-mir-29c, hsa-mir-30c-1, hsa-mir-320a, hsa-mir-411, hsa-mir-421, hsa-mir-448, hsa-mir-6766, hsa-mir-98
